GO term: protein polymerization
Species: Xenopus tropicalis
Database: Gene Ontology annotations
Description: The process of creating protein polymers, compounds composed of a large number of component monomers; polymeric proteins may be made up of different or identical monomers. Polymerization occurs by the addition of extra monomers to an existing poly- or oligomeric protein.
Identifier: GO:0051258
Synonyms: protein polymer biosynthesis; protein polymer biosynthetic process; protein polymer formation
Parent terms: is a protein-containing complex assembly
Child terms with annotated genes: free ubiquitin chain polymerization (1); actin filament polymerization (12); microtubule polymerization (21)
Aspect: biological process
Evidence codes: IEA electronic annotation

Genes annotated directly: acts upstream of or within, IEA (4):
fga fgb fgg LOC101730283

Further genes annotated to more specific terms (34):
- nedd1 (NEDD1 gamma-tubulin ring complex targeting factor)
- nde1 (nudE neurodevelopment protein 1)
- akap9 (A-kinase anchoring protein 9)
- tubgcp3 (tubulin gamma complex component 3)
- fam107a (family with sequence similarity 107 member A)
- washc3 (WASH complex subunit 3)
- diaph3 (diaphanous related formin 3)
- cobl (cordon-bleu WH2 repeat protein)
- slain2 (SLAIN motif family member 2)
- arpc4 (actin related protein 2/3 complex subunit 4)
- was (WASP actin nucleation promoting factor)
- mzt1 (mitotic spindle organizing protein 1)
- clasp1 (cytoplasmic linker associated protein 1)
- tubgcp2 (tubulin gamma complex component 2)
- diaph2 (diaphanous related formin 2)
- ube2s (ubiquitin conjugating enzyme E2 S)
- diaph1 (diaphanous related formin 1)
- arpc2 (actin related protein 2/3 complex subunit 2)
- haus2 (HAUS augmin like complex subunit 2)
- ckap5 (cytoskeleton associated protein 5)
- ndel1 (nudE neurodevelopment protein 1 like 1)
- tubg1 (tubulin gamma 1)
- nin (ninein)
- ttc17 (tetratricopeptide repeat domain 17)
- tubgcp6 (tubulin gamma complex component 6)
- washc5 (WASH complex subunit 5)
- cep192 (centrosomal protein 192kDa)
- pcnt (pericentrin)
- catip (ciliogenesis associated TTC17 interacting protein)
- tppp3 (tubulin polymerization-promoting protein family member 3)
- tubgcp4 (tubulin gamma complex component 4)
- slain1 (SLAIN motif family member 1)
- tubgcp5 (tubulin gamma complex component 5)
- ccdc57 (coiled-coil domain containing 57)
